Organism: Homo sapiens
Source: Harmonizome dataset Pathway Commons Protein-Protein Interactions
Set type: interacting protein
Association: protein-protein associations from low-throughput or high-throughput protein-protein interaction data
Measurement: association by data aggregation

Genes (1):
- UBC (ubiquitin C)

Gene list: HES7
hes family bHLH transcription factor 7. This gene encodes a member of the hairy and enhancer of split family of bHLH transcription factors. The mouse ortholog of this gene is regulated by Notch signaling. The protein functions as a transcriptional repressor, and is implicated in correct patterning of the axial skeleton. A mutation in this gene has been shown to result in spondylocostal dysostosis. Multiple transcript variants encoding different isoforms have been found for this gene.[provided by RefSeq, Sep 2009] (NCBI Entrez Gene Database, 84667)
Link: http://www.ncbi.nlm.nih.gov/gene/84667
